polymophism
Homo sapiens, Harmonizome dataset GeneRIF Biological Term Annotations

Set type: biological term
Association: gene-biological term associations from literature-supported statements describing functions of genes
Measurement: association by literature curation

Genes (8):
- CYP3A4 (cytochrome P450 family 3 subfamily A member 4)
- CYP4A11 (cytochrome P450 family 4 subfamily A member 11)
- CYP3A5 (cytochrome P450 family 3 subfamily A member 5)
- MTHFR (methylenetetrahydrofolate reductase)
- NOS3 (nitric oxide synthase 3)
- GABRA2 (gamma-aminobutyric acid type A receptor subunit alpha2)
- GSTP1 (glutathione S-transferase pi 1)
- BDNF (brain derived neurotrophic factor)
